# Tonsil-L2-Proliferative NBC

Organism: Homo sapiens
Source: Enrichr library Azimuth 2023
Set type: marker genes of a cell type
Resource: https://azimuth.hubmapconsortium.org/

Genes (9):
STMN1, HMGB2, CD52, TUBA1B, HLA-DPA1, HLA-DPB1, FTH1, IGHD, HLA-DRA
